Poikiloderma With Neutropenia
Homo sapiens, Harmonizome dataset DisGeNET Gene-Disease Associations

Link: https://www.disgenet.org/browser/0/1/0/C1858723
Set type: disease
Association: gene-disease associations curated from genetic association studies
Measurement: genetic association by data aggregation from genome-wide association and other genetic association studies

Genes (24):
GH1, TRAP, GABARAPL1, GRHL2, ENOSF1, GPX3, NDRG1, COL14A1, GPX1, NFATC1, KCNMA1, PHGR1, HMGCR, MAG, VEGFC, PLCB1, RECQL4, MECP2, MYCN, KLK3, ASCL1, FLT4, USB1, CD274
